DESOGESTREL
Homo sapiens, DSigDB

Evidence: PubChem bioassay activity

Targets (3):
- AR (androgen receptor): Ratio Potency (uM) 0.239145 uM; Potency 0.9439 uM; Ratio Potency (uM) 1.89959 uM; AR Potency (uM) 23.7101 uM
- ESR1 (estrogen receptor 1): Potency 1.8834 uM; Potency 2.3914 uM; Ratio Potency (uM) 4.41471 uM
- GMNN (geminin DNA replication inhibitor): Potency 13.3359 uM
